Organism: Homo sapiens
Source: Enrichr library Rare Diseases AutoRIF ARCHS4 Predictions
Set type: genes associated with a disease
Resource: https://amp.pharm.mssm.edu/geneshot/

Genes (200):
AC008072.1, ACACA, ACOT11, ADAM32, ADGB, AKAP1, AL023806.1, ALDOC, ALMS1, ANKEF1, AP002962.1, AQP2, ARHGAP11B, ARHGAP35, ARHGAP5, ARHGEF12, ASB4, ATL2, ATP2A2, ATRNL1, B4GALNT2, BANF2, BLTP2, BTBD1, BTBD8,
CACNA1G, CALB1, CAPS2, CCDC125, CCDC169, CCDC187, CDS1, CECR7, CEP192, CEP76, CFAP69, CKAP5, CLASP1, CLCNKA, CLMN, CLN5, CNTN3, CYP46A1, DDB1, DDHD1, DGKH, DMRTC2, DNAH8, DNAJC10, DNM1P51,
DNM3, DPY19L2P2, DST, DYNAP, DYNC1H1, EFCAB6, EFHC1, EHMT1, EIF4G1, EIF4G3, ELMOD1, EMC1, EP400, EPPIN, ERVW-1, FAM228B, FAM241A, FAM47E, FBXL2, FBXO15, FGF13, FOXD4L5, FRK, FRMPD2, FSIP2,
FSTL4, GABRA1, GABRG2, GARNL3, GCN1, GIGYF2, GNG13, GOLGA2P5, GRID2, GRM1, HCN1, HECTD1, HECTD4, HERC2, HSPA4L, HTN1, HTR5A, HUWE1, IFT172, IGFL4, INTU, IQCF3, ITPR1, JRK, KCNAB1,
KCNIP4, KCNJ1, KCNMA1, KCNV1, KCTD8, KIAA1328, KIAA2012, LANCL1, LARGE1, LPIN1, LRRC37A4P, MACF1, MARCHF10, MDN1, MICAL3, MTOR, MTRFR, MYORG, NCKAP1, NF1, NOPCHAP1, NPIPA1, NR2C2, NRK, NSD2,
NUP98, NXNL2, ODF2L, PCM1, PCNT, PCP2, PCP4, PKD1P1, PKP4, PLPPR4, POTEC, PPIP5K1, PPP4R4, PRKCE, PRKCG, PRKDC, PRPF8, PRRC2A, PTK2, PTPN3, PTPRR, PVALB, RANBP2, RANGAP1, RGS22,
RP11-1023L17.2, RP11-124L9.2, RP11-455G16.1, RP11-504P24.3, RP11-536C10.3, RP11-574M7.1, RP11-749H20.3, RP11-822E23.6, RPAP2, RPTOR, SCART1, SECISBP2L, SLC12A1, SLC1A6, SLC34A1, SMG1, SNCG, SPTAN1, SPTBN1, SPTBN2, SPTLC3, SRCAP, SRD5A1, STARD9, SZT2,
TASOR2, TBC1D8, TEX35, TEX9, TIGD1, TMEM182, TMEM245, TRAPPC3L, TRPC3, TRRAP, UBR4, UMOD, UNC80, URB1, USP6, VWA8, WASHC2A, WDR62, WTIP, XRCC2, YLPM1, ZC3H11D, ZNF37A, ZNF471, ZNF670-ZNF695

Set: Dysequilibrium syndrome
